Organism: Danio rerio
Source: FishEnrichr library GO Biological Process 2018
Set type: genes annotated to a Gene Ontology biological process

Genes (19):
slc35h1, col6a1, vwa2, col6a2, si:dkey-225n22, si:ch211-106n13, col14a1a, ch1073-291c23, vwa1, matn4, coch, col7a1, col12a1a, col6a3, matn3b, col12a1b, col14a1b, matn1, matn3a

Set: chondrocyte morphogenesis involved in endochondral bone morphogenesis (GO:0003414)
